Organism: Sus scrofa
Source: Gene Ontology annotations
Aspect: biological process
Evidence codes: IBA biological aspect of ancestor; IEA electronic annotation; ISS sequence or structural similarity

Genes annotated directly (6):
- EMC4 (ER membrane protein complex subunit 4): involved in, IEA
- EMC8 (ER membrane protein complex subunit 8): involved in, IBA
- EMC1 (ER membrane protein complex subunit 1): involved in, IBA
- GET3 (guided entry of tail-anchored proteins factor 3, ATPase): involved in, IEA
- GET1 (guided entry of tail-anchored proteins factor 1): involved in, IEA; IBA
- BAG6 (BAG cochaperone 6): involved in, IEA; ISS

Genes annotated directly: involved in, IBA; IEA (7):
CAMLG, EMC10, EMC6, EMC2, MMGT1, EMC9, EMC3

GO term: tail-anchored membrane protein insertion into ER membrane
A process of protein insertion into the endoplasmic reticulum (ER) membrane in which a tail-anchored (TA) transmembrane protein is incorporated into an endoplasmic reticulum (ER) membrane. TA transmembrane protein, also named type II transmembrane proteins, contain a single C- terminal transmembrane region.
Identifier: GO:0071816
Synonyms: protein insertion of tail-anchored membrane proteins into ER membrane; tail-anchored membrane protein insertion into endoplasmic reticulum membrane; type II transmembrane protein insertion into ER membrane
Parent terms: is a protein insertion into ER membrane
